Phenotype: Frontoethmoidal encephalocele
Species: Homo sapiens
Database: Human Phenotype Ontology gene annotations
Description: A type of anterior encephalocele in which there is a protrusion of the contents of the skull through a breach at the point where the frontal and ethmoidal bones meet. Frontoethmoidal encephalocele can be divided further into three distinct categories: nasofrontal, nasoethmoidal, and nasoorbital.
Identifier: HP:0007330
Synonyms: Frontal encephalocele
Parent terms: is a Anterior encephalocele
Child terms with annotated genes: Nasofrontal encephalocele (1)

Genes with this phenotype in their diseases (16):
- CDON (cell adhesion associated, oncogene regulated): Septopreoptic holoprosencephaly (ORPHA:280195, occasional)
- CRIPTO (cripto, EGF-CFC family member): Septopreoptic holoprosencephaly (ORPHA:280195, occasional)
- DISP1 (dispatched RND transporter family member 1): Septopreoptic holoprosencephaly (ORPHA:280195, occasional)
- DLL1 (delta like canonical Notch ligand 1): Septopreoptic holoprosencephaly (ORPHA:280195, occasional)
- ESCO2 (establishment of sister chromatid cohesion N-acetyltransferase 2): Roberts-SC phocomelia syndrome (OMIM:268300)
- FGF8 (fibroblast growth factor 8): Septopreoptic holoprosencephaly (ORPHA:280195, occasional)
- FOXH1 (forkhead box H1): Septopreoptic holoprosencephaly (ORPHA:280195, occasional)
- GAS1 (growth arrest specific 1): Septopreoptic holoprosencephaly (ORPHA:280195, occasional)
- GLI2 (GLI family zinc finger 2): Septopreoptic holoprosencephaly (ORPHA:280195, occasional)
- NODAL (nodal growth differentiation factor): Septopreoptic holoprosencephaly (ORPHA:280195, occasional)
- PTCH1 (patched 1): Septopreoptic holoprosencephaly (ORPHA:280195, occasional)
- SHH (sonic hedgehog signaling molecule): Septopreoptic holoprosencephaly (ORPHA:280195, occasional)
- SIX3 (SIX homeobox 3): Septopreoptic holoprosencephaly (ORPHA:280195, occasional)
- STIL (STIL centriolar assembly protein): Septopreoptic holoprosencephaly (ORPHA:280195, occasional)
- TGIF1 (TGFB induced factor homeobox 1): Septopreoptic holoprosencephaly (ORPHA:280195, occasional)
- ZIC2 (Zic family zinc finger 2): Septopreoptic holoprosencephaly (ORPHA:280195, occasional)

Further genes annotated to more specific terms (1):
- VSX1 (visual system homeobox 1)
